# Ferroheme

Organism: Homo sapiens
Source: Probes & Drugs

Targets (10):
- NOS1 (nitric oxide synthase 1): inhibitor
- PTGS1 (prostaglandin-endoperoxide synthase 1): inhibitor
- NOS2 (nitric oxide synthase 2): inhibitor
- ALOX5 (arachidonate 5-lipoxygenase): inhibitor
- PTGS2 (prostaglandin-endoperoxide synthase 2): inhibitor
- HBA1 (hemoglobin subunit alpha 1): inhibitor
- CYP3A4 (cytochrome P450 family 3 subfamily A member 4): inhibitor
- CBS (cystathionine beta-synthase): inhibitor
- NOS3 (nitric oxide synthase 3): inhibitor
- HMOX1 (heme oxygenase 1): inhibitor
